Relations of Homo sapiens ATP8B4 in curated interaction databases, through Pathway Commons

ATP8B4 interacts with ATP8B2 (BioGRID) [PMID 33961781]; BIRC3 (BioGRID) [PMID 30948266]; ELAVL4 (BioGRID) [PMID 33961781]; RIGI (BioGRID) [PMID 32513696]; TMEM230 (BioGRID) [PMID 33961781]; TMEM30A (IntAct) [PMID 20947505]; TMEM30B (IntAct) [PMID 20947505].
ATP8B4 is in a complex with TMEM30A (IntAct) [PMID 14681455, 20961850, 25315773, 26567335, 27458383, 30509129]; TMEM30B (IntAct) [PMID 14681455, 20961850, 25315773, 26567335, 27458383, 30509129].